PMC2587303__F1
Homo sapiens, Harmonizome dataset PFOCR Pathway Figure Associations 2024

mTOR inhibition as a Therapeutic Strategy in the Management of Urologic Malignancies (Pathway Figure Optical Character Recognition, )

Study: PMC2587303
Link: https://pfocr.wikipathways.org/figures/PMC2587303__F1.html
Set type: pathway
Association: protein-pathway associations extracted from figures in published literature
Measurement: association by literature curation

Genes (10):
- IRS1 (insulin receptor substrate 1)
- MTOR (mechanistic target of rapamycin kinase)
- PDK1 (pyruvate dehydrogenase kinase 1)
- RHEB (Ras homolog, mTORC1 binding)
- RHO (rhodopsin)
- RICTOR (RPTOR independent companion of MTOR complex 2)
- SMAD2 (SMAD family member 2)
- SMAD3 (SMAD family member 3)
- TSC1 (TSC complex subunit 1)
- TSC2 (TSC complex subunit 2)
